KCNN4 (Homo sapiens): relations recorded in curated interaction databases

KCNN4 interacts with ACKR2 (BioGRID) [PMID 33961781]; AMHR2 (BioGRID) [PMID 33961781]; ASPH (BioGRID) [PMID 33961781]; B4GAT1 (BioGRID) [PMID 33961781]; BIK (IntAct/BioGRID) [PMID 32296183]; BLOC1S6 (BioGRID) [PMID 33961781]; C3orf52 (BioGRID) [PMID 33961781]; CACNA1D (BioGRID) [PMID 31461656]; CALM1 (BioGRID/HPRD) [PMID 10026195]; CALM2 (IntAct/BioGRID/HPRD) [PMID 10026195, 10880439, 29724949]; CALM3 (BioGRID/HPRD) [PMID 10026195]; CASQ2 (BioGRID) [PMID 33961781]; CDH1 (BioGRID) [PMID 25468996]; CFTR (IntAct) [PMID 27092946]; CNIH3 (IntAct/BioGRID) [PMID 32296183]; CREB3 (BioGRID) [PMID 33961781]; CREB3L3 (BioGRID) [PMID 33961781]; CXCR4 (BioGRID) [PMID 33961781]; DCAF8L2 (BioGRID) [PMID 33961781]; DHPS (BioGRID) [PMID 33961781]; EIF2B5 (BioGRID) [PMID 33961781]; FFAR1 (BioGRID) [PMID 33961781]; FXYD3 (IntAct/BioGRID) [PMID 32296183]; GP9 (BioGRID) [PMID 33961781]; GPR152 (IntAct/BioGRID) [PMID 32296183].
KCNN4 interacts with GPR182 (BioGRID) [PMID 33961781]; HLA-DRB1 (BioGRID) [PMID 33961781]; HNRNPH1 (BioGRID) [PMID 26760575]; ISG15 (IntAct) [PMID 26259872]; JPH3 (BioGRID) [PMID 31461656]; JPH4 (BioGRID) [PMID 31461656]; KCNE3 (BioGRID) [PMID 33961781]; KCNE4 (BioGRID) [PMID 33961781]; LGALS1 (BioGRID) [PMID 33961781]; LGALS3 (BioGRID) [PMID 33961781]; LGALS9 (BioGRID) [PMID 33961781]; LRRC25 (BioGRID) [PMID 33961781]; NEUROG3 (BioGRID) [PMID 33961781]; OPALIN (BioGRID) [PMID 33961781]; P3H1 (BioGRID) [PMID 33961781]; PBXIP1 (BioGRID) [PMID 33961781]; PEX19 (BioGRID) [PMID 33961781]; PGAM2 (BioGRID) [PMID 33961781]; PHPT1 (IntAct/DIP) [PMID 18796614]; PMP22 (IntAct/BioGRID) [PMID 32296183]; PRKAG1 (IntAct/HPRD) [PMID 19052260, 27092946]; RAB1A (BioGRID) [PMID 24632741]; RAB7A (BioGRID) [PMID 20720181]; RAB8A (BioGRID) [PMID 24632741]; RYR2 (BioGRID) [PMID 31461656].
KCNN4 interacts with SDC2 (BioGRID) [PMID 33961781]; SGCA (BioGRID) [PMID 33961781]; SHISAL1 (BioGRID) [PMID 33961781]; SLC30A2 (IntAct/BioGRID) [PMID 32296183]; SLC39A4 (BioGRID) [PMID 33961781]; STX1B (IntAct/BioGRID) [PMID 32296183]; TMEM9 (BioGRID) [PMID 33961781]; TNFSF8 (BioGRID) [PMID 33961781]; TNNC1 (BioGRID) [PMID 33961781]; TRDN (BioGRID) [PMID 33961781]; TREML2 (BioGRID) [PMID 33961781]; TSG101 (BioGRID) [PMID 20720181]; TSPAN17 (BioGRID) [PMID 33961781]; TYROBP (BioGRID) [PMID 33961781]; USE1 (BioGRID) [PMID 33961781]; USP8 (BioGRID) [PMID 21828287]; VSIG4 (BioGRID) [PMID 33961781].